microRNA set: Pgr
Species: Mus musculus
Database: miEAA, TransmiR Transcription factors precursor

microRNAs (122):
mmu-let-7a-2, mmu-let-7f-2, mmu-mir-100, mmu-mir-101c, mmu-mir-106b, mmu-mir-1195, mmu-mir-12178, mmu-mir-12186, mmu-mir-12192, mmu-mir-12193, mmu-mir-12196, mmu-mir-125b-1, mmu-mir-130c, mmu-mir-139, mmu-mir-143, mmu-mir-146b, mmu-mir-148a, mmu-mir-148b, mmu-mir-153, mmu-mir-1895, mmu-mir-1929, mmu-mir-1933, mmu-mir-1938, mmu-mir-193b, mmu-mir-1970c,
mmu-mir-200a, mmu-mir-200b, mmu-mir-204, mmu-mir-210, mmu-mir-2139, mmu-mir-21a, mmu-mir-25, mmu-mir-26b, mmu-mir-28a, mmu-mir-3089, mmu-mir-3113, mmu-mir-322, mmu-mir-345, mmu-mir-3473d, mmu-mir-351, mmu-mir-3569, mmu-mir-3971, mmu-mir-429, mmu-mir-466q, mmu-mir-497b, mmu-mir-503, mmu-mir-5100, mmu-mir-5104, mmu-mir-5104b, mmu-mir-5113,
mmu-mir-5120, mmu-mir-5121, mmu-mir-5122, mmu-mir-5133, mmu-mir-5134, mmu-mir-542, mmu-mir-5710, mmu-mir-6236, mmu-mir-6349, mmu-mir-6374, mmu-mir-6387, mmu-mir-6399, mmu-mir-6407, mmu-mir-6417, mmu-mir-6541, mmu-mir-6715, mmu-mir-674, mmu-mir-6898, mmu-mir-6900, mmu-mir-6905, mmu-mir-6913, mmu-mir-6917, mmu-mir-6926, mmu-mir-6930, mmu-mir-6931,
mmu-mir-6935, mmu-mir-6943, mmu-mir-6948, mmu-mir-695, mmu-mir-6951, mmu-mir-6952, mmu-mir-6958, mmu-mir-6962, mmu-mir-6964, mmu-mir-6965, mmu-mir-6967-1, mmu-mir-6967-2, mmu-mir-697, mmu-mir-6973b, mmu-mir-6979, mmu-mir-6984, mmu-mir-6990, mmu-mir-6996, mmu-mir-6998, mmu-mir-6999, mmu-mir-7005, mmu-mir-7009, mmu-mir-7011, mmu-mir-7017, mmu-mir-7022,
mmu-mir-7024, mmu-mir-7026, mmu-mir-7039, mmu-mir-7052, mmu-mir-7057, mmu-mir-7061, mmu-mir-7090, mmu-mir-719, mmu-mir-7212, mmu-mir-7236, mmu-mir-7237, mmu-mir-7654, mmu-mir-7661, mmu-mir-7674, mmu-mir-7682, mmu-mir-802, mmu-mir-8093, mmu-mir-8098, mmu-mir-8102, mmu-mir-8108, mmu-mir-93, mmu-mir-98
